Escherichia coli ED1a: curated Gene Ontology annotations
Source: UniProt-GOA
Evidence codes: ISS sequence or structural similarity

glycerol metabolic process (biological process, GO:0006071)
- glpK (Glycerol kinase): involved in, ISS

glycerol kinase activity (molecular function, GO:0004370)
- glpK: enables, ISS

magnesium ion binding (molecular function, GO:0000287)
- cof (HMP-PP phosphatase): enables, ISS

phosphatase activity (molecular function, GO:0016791)
- cof: enables, ISS

protein homodimerization activity (molecular function, GO:0042803)
- hemF (Oxygen-dependent coproporphyrinogen-III oxidase): enables, ISS
